Organism: Homo sapiens
Source: Harmonizome dataset GeneRIF Biological Term Annotations
Set type: biological term
Association: gene-biological term associations from literature-supported statements describing functions of genes
Measurement: association by literature curation

Genes (254):
ADA, PRKAA2, TRPC1, ALDH2, SERPINE1, CYBA, ATP5PF, MAPK14, BCL2, PRKCZ, CAMP, NCF4, APP, NOX4, EDNRB, KLF11, MMP12, AGTR1, EDN1, RNLS, NOS2, MAPK8, TRPM2, CYP2S1, P2RX7,
CASP1, MT-CO3, DUOX2, COA1, DUOXA2, SURF1, PDE2A, DAO, PRG2, SRR, CYP2D6, FCGR2A, HGF, MPO, HMOX1, IL1B, MIR4276, ATOX1, RAC3, NOX3, SP1, SIRT1, MT-CO2, IRAK4, AGER,
LEP, STAT1, COX20, CYBB, TRPA1, BSN, TRPC6, CDCA7L, NTRK2, CHCHD4, SNCA, HMGB1, PRODH, PLCG2, AOC1, KYAT1, RAC1, YWHAG, FLG, RUNX2, TNF, BMP2, TLR4, PPARA, VEGFA,
AIFM3, MAPK1, COA8, SPP1, BGN, IL6, ICAM1, COX17, CLCN3, SOD2, TPO, LOXL2, PDIA2, TEK, NOS3, PHB1, NOX5, LPA, SOD1, ITGA2B, LOX, PNPO, XDH, COX5A, DUOX1,
AOX1, PTGS2, PRKCA, COA3, S100A8, CAV1, PLAU, CALCA, SLC6A4, TGFB1, CTTN, COX4I2, ORAI1, PRKN, PPOX, EGR1, DSG2, HTR2A, TPH1, F2RL1, CSF2, ITGB2, HSP90AB1, CHCHD2, ITGB1,
SLC2A1, MSR1, ADRA2A, HEPH, ATP7B, CASP9, NCF1, NOX1, RAC2, TIGAR, BMP4, APOE, SUMO1, NFKB1, KL, QSOX1, PRKCD, CDH2, ELAVL1, NAT2, RFK, MMP2, NT5E, HSPA4, COX10,
RGN, PREX1, IL22, SP3, SIRPA, PON1, JAK2, HSP90AA1, PGF, DAOA, DNASE2B, PLAGL2, CYP11B2, NCF1C, ACOX1, MAPK3, BDNF, MAOB, MT-CO1, SP7, ADIPOQ, ALB, AGT, NSFL1C, INS,
LOXL1, MAOA, PAOX, SMOX, HIF1A, PLA2G4A, CCN2, THBS1, GJA1, CTNNB1, PRKD1, LGALS1, SCO2, JUN, PRKCB, CCL2, TRPC3, MSMO1, COX7A2L, PRDX6, AKT1, DDOST, COX6A1, PIK3C3, CASP8,
MOCOS, SRC, ANGPT1, PTK2, PLA2G2A, MIR21, COMT, AOC3, SHC1, KRT18, HRAS, CXCL8, MYC, TACO1, PAX8, BCAR1, KDM1A, OLR1, MET, SMAD7, WASF1, CYP2A6, RELA, COX7B, MIR142,
ITGA2, PDGFB, CTSS, SCO1, MT-CYB, HAO1, OPRM1, TP53, CPOX, LOXL4, NCF2, MUC5AC, TWIST1, ITGB3, MIR23B, PLA2G3, COX15, IL2, COX6C, RCOR1, ALOX5AP, CASP3, CCS, CYP1A2, NMRAL1,
COX4I1, F2, SUOX, S100A9

Set: oxidase
